Medial amygdalar nucleus, posterodorsal part
Mus musculus (genes given as human orthologs), Harmonizome dataset Allen Brain Atlas Adult Mouse Brain Tissue Gene Expression Profiles

Set type: tissue
Association: gene-tissue associations by differential expression of gene across tissues
Measurement: gene expression by in situ hybridization

High expression (496):
C11orf65, TRHR, SPEM1, CCDC42, TFR2, LSAMP, ANKRD27, PEX5, ESR2, YEATS2, HAPSTR1, ARHGEF16, TMEM215, THRA, PCDH19, MAEL, IFT56, FOXO1, SLC18A1, NR2F1, HENMT1, MEMO1, ERMAP, SFSWAP, RAG1,
BRINP3, AURKC, RRS1, THBS3, TMEM116, GSTZ1, RAB11B, NPY2R, LGALS12, RNF217, POMGNT2, ODAPH, ECEL1, TMEM179, ULBP1, SVOPL, CRIM1, MSTN, OR14J1, CDH4, EGLN2, PCDH18, LY6H, HNF1B, GRIK5,
BCLAF1, IL2RG, FLOT1, TAF5L, CHL1, RIOK3, GREB1, RFC5, ZSWIM1, UNC5D, PLAGL1, INO80, DYRK1A, NRXN1, SUMO2, AP3D1, MBTD1, IL17D, RAD21, PDCD4, GPT2, AUTS2, CABIN1, EFTUD2, CPA3,
DBN1, ALDH6A1, ACVR2A, SLC35A3, ADCY6, MET, ZMYND11, CUL1, MFSD2A, PIGM, LMAN2L, GUCY2F, ASTN1, LRRC25, PGRMC1, SLC30A8, ENTPD1, SLC22A25, CCL24, SCN5A, ACAT1, CALML4, TOX3, MCAT, GALNT16,
TUSC1, ANKMY2, RUNX3, CEP15, DHRS4, BRINP2, PDE11A, ESR1, GABRB1, ITM2C, SLC2A9, HOOK1, ABR, ZXDC, ARF1, BST1, TTK, RPL21, TMEFF2, SMOC1, NPTX1, PNCK, S100G, FHIP1A, TMEM273,
TRNT1, AAMP, ADAM2, TRRAP, ZNF524, AP5M1, DEUP1, CYB5B, CD163, UCN3, SLC52A2, MFRP, CBL, ZBTB34, AP1S2, AK2, ERLEC1, CDH16, MYLK3, NUP160, ILF2, FGF2, EXOC7, WNT5A, DHCR7,
TYR, ARTN, NUDT7, MOXD1, SSR3, RAB2A, CDH13, GDF6, INHA, CNOT7, PCGF6, VRK2, SPAG8, ERCC6L, VPS54, MARCHF3, RAB24, FLVCR2, MRPS5, PCDHA4, FGA, PAOX, RAB3GAP2, SOCS2, IFI35,
PRXL2C, GRIA1, REEP3, CPNE2, USF1, ESYT3, HEPH, PTBP3, LYPD1, GET4, RGCC, COL25A1, ANKRD42, HPCAL4, NR2E1, CCDC146, FLI1, ACTG1, LHX2, GADD45B, ZNF558, ATP2B4, EXD2, WFIKKN2, MYLIP,
TRIM26, NOC2L, MFGE8, DLG4, VPS16, PIAS4, CBX3, OXTR, HTR3A, MRPL27, GSDMA, TRMT6, SMAGP, LTBP4, SLC31A2, ALOXE3, NEO1, VEGFC, NECAB2, RBM18, PDLIM1, SLC11A1, DPH2, NHSL1, TERT,
JPH4, XPO7, CR2, SLC22A14, CDC14B, MAPK1, IST1, UBTF, ANKLE2, SGCE, PDLIM5, TOMM6, SNAP23, SBF2, MCOLN2, LRRC41, TMIE, PTPRN, ENAM, KBTBD7, DISP3, PDXP, UNC5A, TWF1, TMEM128,
CHMP4C, SNRNP25, PPP1R18, SOX18, BTBD7, DSG1, OPN1SW, NPAS4, GRHL1, FNDC4, PRR12, DCAF7, HES5, RBSN, CPT1C, PRM3, ARMH1, NEGR1, GTF2F2, LILRA5, CDKN2C, ACKR3, CETN2, NEU3, CD300LF,
SLC5A3, IL38, FKBP9, RSPH4A, CPNE7, HNRNPDL, CCDC137, FAM111A, TMEM106B, ATP12A, RFX3, INMT, TOP3B, SMO, DNAJB11, SUN5, AKAP3, RAD54L, FCER2, IRS2, HP1BP3, FCGR1A, CCIN, PEA15, MYH4,
ALPL, RASAL1, EEFSEC, KDM4B, STRC, LENEP, ZNF14, NCAM2, PAK3, CARTPT, TMEM9, NLGN2, SON, GRIA2, RAPGEF4, POPDC1, PCDH8, GRID1, ERH, DDOST, CCDC159, YAP1, MXD4, SACK1F, IZUMO3,
KLK5, RDH5, PISD, SUPT6H, PRXL2A, IL25, TMEM237, PABPN1, PRLR, ZDBF2, TEKT3, PIP5K1B, NECTIN1, FXYD1, PLA2G2C, ADCY4, REEP6, RPSA, SLC2A3, ACADSB, COMMD5, CD3E, INTS10, DYNC1LI1, RCN1,
NIBAN1, TMEM64, RP9, ALKBH2, RAB27A, N4BP2, CMTR1, PCOLCE2, EPS8L1, GATA3, CFDP1, STC2, HINFP, DOCK4, ADGRB3, FBXO42, SLC44A4, PTPN5, ACOT8, SLCO2B1, SPIN1, YIPF4, CEP70, CARM1, LIME1,
SERTM1, SLC16A2, EIF2AK4, GALNT18, PLEKHA1, CDK8, PRRX1, SNRNP27, DDX3Y, ZFAND2B, NLE1, LPL, AMIGO3, TADA1, CALHM5, CYCS, NUP58, CADM1, PCK1, PNLIP, EIF4A2, ARIH2, ST3GAL1, TMEM82, SLC25A43,
F13A1, P2RX7, POGLUT2, PLD3, ZNF205, LAMC1, CACNA1H, SPINK8, NRP2, DMXL2, RNF2, SPINK1, EFNA3, ARID4A, HNRNPK, ARHGAP45, ACY1, FNDC3B, NANP, PACS1, EIF4EBP2, PRKACB, ZDHHC13, ZNF502, GPS2,
MYBPC3, CSE1L, BEND7, SYPL2, CASR, SPATA32, MAP3K12, KANSL1, HARBI1, DKK1, PBXIP1, TXNDC11, C19orf67, B3GNT2, RREB1, DNER, TPP2, SOX12, MRPL1, PDS5B, SULF1, RGL1, DNAJC16, NLRP2, FYCO1,
KAT7, CINP, KIAA0825, COMMD7, NOL4L, ISY1-RAB43, CILK1, ASCC2, SLC34A3, PDIA3, GNPAT, DLGAP1, SLCO3A1, SYNCRIP, MEAF6, UCP2, LCN2, HSPA1L, SDR9C7, CFAP410, MRPL52, SMARCC1, AP1S1, ETS2, WDR19,
SMPD4, PNOC, MTF1, ZFP92, CACUL1, KLHDC8B, SMG1, HAND1, NSUN2, PRKG1, ABHD17C, TSPAN33, CASZ1, CTDSPL2, PDE6A, PRELID2, TASOR, ANKMY1, FAM124A, OCLN, CD2AP

Low expression (692):
LDLRAD4, NFKBID, ZNF519, YES1, KAT5, SUOX, TTLL10, CXCL3, PDIA5, DDX19A, SPX, C5orf63, RAB39B, UFSP2, CLVS1, COX15, SHCBP1, BCAR1, CCDC18, CHST4, DKK4, FASTKD2, TNFRSF10A, ACMSD, C16orf78,
ABCB9, H1-3, KCNJ8, SLC61A1, ZKSCAN2, PHF7, OR1D2, CNOT6, BLOC1S5, ODAM, OR5J2, RALB, RTN4IP1, RIPK2, SYT15, TBC1D8B, KRT71, HECW2, MGAT5, OSBPL1A, MGME1, SLC36A1, CHPF, ANO10, ATP6V1H,
KNOP1, ZBTB7A, UBE2D1, RNF166, CPM, TONSL, CYP24A1, CD109, OGFOD2, FFAR3, MARVELD3, FN3K, ASB10, NDUFS1, CEACAM19, PYGB, SH2D1A, NDUFAF8, TAFA4, CHTF18, PTCHD4, IL4I1, PSMB9, PSEN2, TCIRG1,
PDE12, FAM8A1, NANOS3, NXT2, CHCHD1, LOC100129361, WFIKKN1, MXD1, ZFYVE9, ACSS2, TP53I13, MAP3K8, IARS2, B3GAT3, GEMIN7, MMP27, UBE2E2, STIP1, CCDC28B, KDM5D, B4GALT5, FTH1, DIP2B, SLAMF1, MRPL47,
GP9, SCRT2, SOWAHB, FRY, LIMS1, ACP6, CDK2AP2, LOC100506944, MUL1, C9orf72, PCDHGA2, DPT, FOXN4, G6PD, SNX6, GYS1, CHML, THEMIS, ZNF182, HAUS2, NDUFAF5, UBASH3A, GRID2IP, NUPR2, KCNRG,
ALPI, KLHL32, ITGA7, SMCO1, PTGER3, MRPL34, ASAP1, DENND5B, NPLOC4, TRIM7, BACE1, TPPP2, CYTH4, MVB12A, SERF2, LOC102723899, SLC23A2, CLEC5A, IGSF21, TRMT11, TSPAN11, PDE1C, LSG1, VEGFB, TMEM65,
NHLRC2, KIF13A, CHAC2, ACTL6A, PIK3C2G, CDAN1, SNRPD3, GLRX, STOX1, POLR3K, CLYBL, LIPF, LPCAT1, APLP2, GARIN5A, HEXIM2, GPR179, SYTL2, CHRDL1, CDYL2, ITGA5, CACNG7, CACNB4, SEMA7A, LSP1,
C2orf42, GLI1, SOS2, TICRR, KCNB2, ITGB1BP1, ADAMTSL4, ZNF32, INTS12, N4BP3, CDR2L, MED21, COX7B, ASB5, S100A4, CERK, CCNDBP1, IGSF9B, SLC5A8, FAM78B, METTL5, RXYLT1, PPM1K, EDEM2, SGO2,
MRPS28, STXBP1, TPST2, FAIM2, RHOA, NDUFC1, GREM1, ADAMTSL3, DIPK2A, TMEM247, MEFV, ZDHHC16, CA8, TRIM10, SNAP91, DAZAP2, TRIM6-TRIM34, MRGPRG, ZNF496, PCSK7, TBX3, DHDDS, GSR, RADX, ZFP1,
NR1H2, CAVIN4, GATAD1, PANX1, TNNI3K, MAPK11, ATAD5, ZNF707, CNTNAP1, TIMD4, SBF1, HCN2, PCDHB8, BCAS3, SLC7A7, PLCL1, FHOD3, POU3F4, TRIM16, GPR149, CAST, CFAP97, SNN, VPS36, REEP1,
GTSE1, SPTSSB, OSGIN2, HAS2, CD3G, PWWP2B, CDADC1, SLC20A2, WNT8B, RNF6, ZBTB40, GATAD2A, GTPBP8, CCL3L3, KNSTRN, ARID4B, CORO6, TSC22D3, CREG1, UROD, RAB33A, HSD3B1, LRRC8C, MOB4, PGAP3,
ZNF628, ATRX, TIMM23, BCL2L13, DSTN, ZNF384, KCNIP4, LETM2, BLTP3B, ZNF169, SLC22A23, PAQR8, ANKS6, TEKTL1, SIPA1L2, BRD7, NOC3L, HERPUD2, ZNF106, ATOSB, MAP3K4, NTRK1, MYBPH, MARCHF11, UBE2D3,
DDIT3, CMC2, DGKI, SLC18A2, FAM217B, ATL2, MRPL4, MIA3, AQP9, FKBP3, C17orf67, DLC1, EXOC6B, ELOVL6, GPR75, PM20D1, IDE, MRPS10, AVL9, HOXA6, ANKRD34B, STK38L, LANCL3, PRPF18, WDR41,
RUVBL2, PJVK, PHACTR3, PATZ1, RASSF6, SESTD1, FLYWCH1, IFNLR1, PEPD, TRMT10A, ABCA7, SDF4, EIF5A2, CCR6, ZFHX4, ATP6V0E2, SALL4, DNAH8, PKIB, SHOC1, GCFC2, TBX21, ISG20, NT5C1A, NFKBIB,
C1QL4, GK, CST8, PAIP2B, PLCH1, RPP30, EXPH5, COX5A, NDUFAF2, PSTK, FAM221B, SLA2, ACOT1, NOL7, SNRK, CPTP, UBE2V2, ARHGEF15, MEPE, COPRS, RSBN1L, ACYP2, CCL13, HERC3, SUCLG1,
DPYSL2, PNLIPRP1, APBB1, CHFR, SNX19, KCNMB1, GIMAP4, RNF144A, NIPAL4, MYRFL, AKR1B1, SNAPIN, ERN1, UMODL1, RIIAD1, ZFP30, COX6A1, IMMP2L, PCYOX1L, MED18, PKP3, NFATC2, CNNM2, ADRA1D, KDM4D,
ZNF266, ASPNAT, METRN, SEC24A, TMEM132C, FAM110D, OR51I2, KBTBD3, H3C15, PHOSPHO1, MAP2K4, NALF1, ADAMTS1, GBF1, SLC38A2, FMNL3, NOG, RASSF4, STAT2, ANKEF1, ARFGEF3, RALGAPA2, ZNF420, SNAP25, SH2D1B,
STX11, CNTN6, PLEK, SUSD2, NDST4, NAGS, SCGN, AGPAT3, FBXO24, TAB3, IL7R, WDR25, LMF1, DAO, FAM170A, TSGA10, ITPRID1, ISL2, SLC6A14, PHLPP1, SLC25A39, RNF103, PHKG2, ARSK, SLC20A1,
SLC27A5, CARMIL1, BCLAF3, EBPL, DAND5, PAX4, NUDT18, BEST1, EHMT1, HIBCH, CDHR3, ASB13, WWP1, PSME4, KRT80, PACSIN3, WDCP, NIPSNAP2, MSL1, SFN, ABT1, STRBP, CASP9, LSM10, NXPE3,
INTS11, PLIN1, ATP5F1C, VPS35L, CHAF1B, CRACR2B, GPR180, MAP4K4, NREP, INHBB, TP53INP2, DYNC1I1, DHRS9, C8orf76, ARID3A, KRT82, ERMP1, NAP1L4, PTP4A3, THNSL2, CKB, ATG12, PIGC, SMARCD2, KCNA2,
SNRNP35, RASGRP2, WARS2, SP2, HLTF, LARP4, ZCCHC3, RASA4, RAB7A, NFASC, PHYKPL, MIF, MBIP, COG5, PTPN9, SLC25A12, FBXL17, C17orf58, CHRNA9, SYNDIG1, SNX13, OR1L6, FCN1, TBCD, CXXC5,
PPP1CB, FUT4, CEP126, ZYX, BICD2, MARCHF5, DACH2, YDJC, DGLUCY, KCNA1, NSMAF, ERC1, NTAQ1, UTP14A, HAO1, EFR3B, RORC, DTX3, NUBP2, WNT6, TMEM266, OR4M1, SPRR1A, CDKN1A, LRRFIP1,
RCC2, PGGHG, ZDHHC9, XCR1, PPL, OR10A2, FNIP2, SESN2, PFN1, ST3GAL5, FUNDC2, STX17, SPSB1, HIP1R, ADIPOR2, ZNF142, TIMM21, CCDC191, CHMP3, LDAH, UGT1A4, CATSPERD, HGS, CPEB2, SELE,
NDUFB4, FAM168B, FMO3, TADA3, EML3, CHODL, KBTBD12, SCN4B, HIPK1, TRIP11, CPNE1, STK24, TMEM169, PPM1B, PM20D2, STX6, NSMCE2, GOLPH3, ATG3, LOC728637, HPSE2, PDP1, PDCL, ZBED3, SCN1B,
LGI3, QTGAL, EOGT, SEPTIN2, NXPH4, CTRC, DDX1, ARHGEF10L, MAGEE1, ABCD2, DTNBP1, LLGL1, INSL6, GPR141, NDUFB5, PANK4, MYORG, TUBAL3, PPA1, ANKLE1, PLEKHN1, KLHL7, GGA3, PLCXD2, HEATR3,
SLC39A14, DEPDC5, THOC7, UGT2A2, USP19, LOC101929327, INPP5J, SLC25A3, OGG1, BICD1, HIVEP1, ZFAND2A, MBD2, PDE8A, MINPP1, CXCR2, SLC10A1, ABCB8, LRRC47, NAALADL1, VAPA, LDLRAD3, STRN, UTP3, PSMA5,
LIG4, GPC2, STAG3, COL4A4, PLBD2, LOC101929469, ADPRM, DMBX1, ACOXL, RAD23A, KIAA0232, TSHB, KCTD20, TNFRSF13C, TRMT112, LGR5, CCNL1, BIN3, CD48, TRIM72, PPTC7, SLC25A37, ABCF2, SRL, SMC6,
ARHGEF17, ACTR3, TTC1, TOB2, TCF15, LBX1, DNMT3A, TPO, TRAPPC11, S1PR4, MS4A3, LSS, NIPAL1, THAP12, PPP3R2, EPS15, SHROOM4
